Organism: Mus musculus
Source: Alliance of Genome Resources disease annotations
Evidence codes: IEA electronic annotation; TAS traceable author statement

Associated genes (1):
- Cnga3 (cyclic nucleotide gated channel alpha 3): implicated, TAS (Cnga3<tm1Biel>) PMID:10377453; TAS (Cnga3<cpfl5>) PMID:22509403; TAS (Cnga3<cpfl5>) PMID:34360834 | implicated via orthology, IEA based on CNGA3 (Hsa)

Shown not to apply (1):
- Cnga3 : not implicated, TAS (Cnga3<tm1Eye>) PMID:34360834; TAS (Cnga3<em1Eye>) PMID:34360834; TAS PMID:34360834

Disease: achromatopsia 2
An achromatopsia that has material basis in homozygous or compound heterozygous mutation in the CNGA3 gene on chromosome 2q11.
Identifier: DOID:0110007
Synonyms: ACHM2; CNGA3-RELATED RETINOPATHY; RMCH2; Rod monochromacy 2; Rod monochromatism 2; total color blindness
Parent terms: is a autosomal recessive disease; is a achromatopsia
